positive regulation of antifungal innate immune response
Arabidopsis thaliana, Gene Ontology annotations

Any process that activates or increases the frequency, rate or extent of an antifungal innate immune response.

Identifier: GO:1905036
Synonyms: up regulation of antifungal innate immune response; up-regulation of antifungal innate immune response; upregulation of antifungal innate immune response
Parent terms: is a positive regulation of innate immune response; is a regulation of antifungal innate immune response
Regulates: positively regulates antifungal innate immune response
Aspect: biological process
Evidence codes: IMP mutant phenotype

Genes annotated directly (1):
- AT3G01310 (Phosphoglycerate mutase-like family protein): involved in, IMP PMID:25901085
